# plant-type cell wall cellulose metabolic process

Organism: Arabidopsis thaliana
Source: Gene Ontology annotations
Aspect: biological process
Evidence codes: IDA direct assay; IMP mutant phenotype

The chemical reactions and pathways involving cellulose, a linear beta1-4 glucan of molecular mass 50-400 kDa with the pyranose units in the -4C1 conformation, as part of the organization and biogenesis of the cell wall.

Genes annotated directly (2):
- EPC1 (Nucleotide-diphospho-sugar transferases superfamily protein): acts upstream of or within, IMP PMID:27895225
- HDG2 (homeodomain GLABROUS 2): involved in, IDA PMID:33631797

Further genes annotated to more specific terms (18):
- COBL8 (COBRA-like protein 8 precursor)
- AT2G18840 (Integral membrane Yip1 family protein)
- COBL1 (COBRA-like protein 1 precursor)
- SHV2 (COBRA-like extracellular glycosyl-phosphatidyl inositol-anchored protein family)
- COBL2 (COBRA-like protein 2 precursor)
- AT3G57420 (transmembrane protein, putative (DUF288))
- COBL5 (COBRA-like protein 5 precursor)
- AT1G44120 (CELLULOSE SYNTHASE INTERACTIVE 2)
- AT4G30260 (Integral membrane Yip1 family protein)
- COBL7 (COBRA-like protein-7 precursor)
- IRX6 (COBRA-like extracellular glycosyl-phosphatidyl inositol-anchored protein family)
- COB (COBRA-like extracellular glycosyl-phosphatidyl inositol-anchored protein family)
- RAB6A (Ras-related small GTP-binding family protein)
- CSI1 (binding protein)
- AT2G41770 (transmembrane protein, putative (DUF288))
- COBL6 (COBRA-like protein 6 precursor)
- AT1G77460 (CELLULOSE SYNTHASE INTERACTIVE 3)
- SYP61 (syntaxin of plants 61)

Identifier: GO:0052541
Synonyms: cell wall cellulose metabolism; cellulose and pectin-containing cell wall cellulose metabolic process
Parent terms: is a cellulose metabolic process; is a cell wall beta-glucan metabolic process; part of plant-type cell wall organization
Child terms with annotated genes: plant-type cell wall cellulose biosynthetic process (18)
